# Rap protein signal transduction

Organism: Danio rerio
Source: Gene Ontology annotations
Aspect: biological process
Evidence codes: IBA biological aspect of ancestor; IEA electronic annotation

An intracellular signaling cassette in which a small monomeric GTPase of the Rap subfamily relays a signal.

Genes annotated directly: involved in, IEA; IBA (4):
- rap2ab (RAP2A, member of RAS oncogene family b)
- rap1b (RAP1B, member of RAS oncogene family)
- rap2aa (RAP2A, member of RAS oncogene family a)
- rap1ab (RAP1A, member of RAS oncogene family b)

Genes annotated directly: involved in, IBA (6):
rapgef1a, rapgef1b, rapgef2a, rapgef3, rapgef4a, rapgefl1

Identifier: GO:0032486
Parent terms: is a small GTPase-mediated signal transduction
